Organism: Homo sapiens
Source: ChEA3 tissue library, lymphatic
Content: genes co-expressed with the factor in samples of this tissue

Co-expressed genes (300):
ZNF121, PPIL6, ZNF677, CTD-2521M24.4, RNF168, LATS1, ZC3H8, SBNO1, PLEKHA3, DNAJC16, KAT7, NPAT, ZNF292, CCDC7, BTBD7P1, RBFOX3, FAM76A, TUBGCP4, MARVELD2, CACNA1A, TTC17, PCDHA5, RP11-111M22.2, EMSY, RP11-526D8.11,
THAP6, ARID4B, AL360294.1, VRK3, LMOD3, SLC24A2, TMEM67, TTPAL, MLLT3, AC017081.1, AC017081.3, ZCCHC9, OR4A14P, RP11-307A17.2, GALR1, CSTF1, PCDHB1, PIGF, PDE11A, ASB8, LRRTM4, LLNLF-187D8.1, CRLF3, SENP7, TMEM106B,
SLC3A1, TDRD12, USP8, GPR83, DMTF1, CYP20A1, TRPM7, ATAD2B, RP11-123C21.2, LCTL, HEPACAM, TRIM13, ZNF430, SYNRG, ZNF652, RP5-1198O20.5, RPL7L1P10, CELF5, ZNF445, C10orf67, ZNF92, CFAP251, B3GAT2, OR51E2, AKAP9,
SHOX, ZNF432, CEP135, FSD1L, PRSS40A, LIPH, TAMM41, UBXN2B, SEC22A, CRYBB2P1, CTD-2206N4.4, YAF2, ZMYM5, RP11-393I2.2, ZNF879, KLLN, TFF2, RHOXF2B, CEP43, TBCK, APOBEC3D, ZCCHC7, RP11-220I1.4, JMY, ZNF33B,
NEUROD2, BCAS2P2, SHPRH, ASB3, BLTP3B, NABP1, SCAPER, ZNF382, FAM117B, RP5-1000K24.2, HELZ, ZNF568, CCDC90B, ZNG1C, ICA1L, RP11-360D2.2, RNF43, HNRNPA1P68, MAML2, RP11-687F6.4, SEC14L3, AC000367.1, LIN52, SENP5, PARP11,
GMFB, RPS15AP10, ZNF549, EYS, BROX, RP11-490K7.4, RP11-38O23.4, LRRFIP1, RP11-354K4.1, PSEN1, FAAP24, ZNF326, RPS3AP46, CHD9, RGR, RP11-454F8.2, MARCHF6, ST8SIA5, RPS6KA6, PCDH9, DEPDC4, RP11-1016B18.1, SINHCAFP3, BTBD9, ZNF257,
KLC3, REXO1L1P, SYCP1, KLF12, KMT2E, SLC16A7, XIAP, GCSAML, GBP1P1, USP9YP3, RP5-928E24.4, BICRAL, LRRC69, NSD3, MIDEAS, LYPD4, ST8SIA1, HS3ST1, ZNF713, CCDC91, ETNK1, ATP5MGL, MYADML, RP11-254B13.4, CPSF2,
ZNF599, LMX1B, AC006509.7, KCNJ3, RO60, RP11-483G21.3, RP11-2I17.1, LCMT2, KCNJ15, MYNN, RAB3IP, PAN3, TSGA10, RP1-37M3.8, MINAR2, ZNF302, ZFP69B, MTCO1P25, FUT8, CD47, NCALD, NEK8, ZNF41, MIXL1, GAPVD1,
RPL32P3, HMGN1P14, S100Z, STK31, AC074019.2, SLC25A48, RPL7AP60, AIPL1, ZNF681, FGF23, SLTM, MAST4, SLC60A2P1, WFDC11, SUCLG2P4, ZNG1E, ZG16, TMPPE, ZNF100, EPC2, ATF7IP, ZNF615, RP11-694O4.1, ZNF543, YIPF4,
ZSCAN22, RP11-154D6.2, CHP2, TOX4, NSRP1P1, OR7E94P, TMEM68, VEZF1, USP37, ARHGAP42P5, GRM6, EXPH5, HTR3B, NTNG1, TLK1, CIMIP5, DCAF1, UBE2N, TUT4, BMP8B, ZNF26, RP3-468K18.6, METTL22, CBX5P1, NOG,
ZNF451, PRRG3, WIPF3, RP11-99A14.1, PHF3, ZNF280C, NIPBL, KIAA1958, MYO3B, TCEANC, GTF2H5, THEM4, ARSK, SPATA4, TNFSF13B, MTHFD2P1, ZNF180, SLC5A5, SCIN, THAP12P9, SRSF12, ABHD18, HIF3A, KRABD2, TBC1D32,
KCNJ2, RBM23, CRB1, SLC25A40, FOXL2NB, ZBTB8B, GPR18, MMS22L, RAB11FIP1, CARF, RASGEF1B, HLCS, ZNF562, RP11-402J7.2, PATE2, ZNF688, SCYL3, CTC-432M15.3, RP11-24B13.2, MYOG, RP11-457M11.6, MAGEA10, DPH6, RP11-44M6.3, PCM1

Transcription factor: THAP5 (THAP domain containing 5)
